Relations of Homo sapiens RASGRF2 in MSigDB transcription factor motif sets, through Pathway Commons

RASGRF2 has its expression controlled by GFI1; HNF1A; MECOM; MYOD1; REPIN1; TCF3; TFAP4; ZEB1.